Organism: Homo sapiens
Source: ChEA3 tissue library, lung
Content: genes co-expressed with the factor in samples of this tissue

Co-expressed genes (300):
ZNF865 U2AF2 CBX8 ZNF282 TRMT61A HSF1 SOX12 ZNF628 ZNF787 SNRPA ADAMTS13 TWNK SLC5A6 AKT1S1 CNOT3 BRAT1 PLK1 ZCCHC3 QSOX2 DHX34 MRPL12 SLC25A10 KREMEN2 SIRT6 CHERP
KLF16 NUDC CLUH HNRNPAB UBE2S FASTKD4 TARBP2 PFDN6 UBALD1 SF3A2 ALYREF BCL2L12 DVL2 PELP1 SLC4A2 PKMYT1 NDOR1 ZSWIM9 FANCG KIFC1 MACROD1 VARS1 POLD1 SMARCB1 PCNX3
CTPS1 ZNF653 HNRNPM PTBP1 EIF5A USP5 NAT14 SMPD4 ZNF768 MYBBP1A MLST8 TAF15 TFAP2A SYCP2L TEDC2 SIX5 WRAP53 CTU2 MCRS1 SCAF1 RAD54L USP21 TRAP1 AJM1 DHX37
TRIM28 TRAIP NOP2 FBXL6 FAM131C GPS1 RPP25 PRPF19 IFRD2 SLC29A2 NDUFS2 CCDC137 ZBTB12 PYCR3 REXO4 DDX31 ASPHD1 RPTOR TEX22 ISOC2 CAD CDCA5 HJURP REEP4 BRME1
PAM16 GLI4 FBXL19 MEN1 METTL25B BYSL ZNF696 IER5L PTMS TFAP2C RHBDD3 SARS2 SNRNP200 TOP1MT PAK4 TEDC1 PTDSS2 PUS1 DDX54 CPSF4 MRM1 PCSK4 NR2F6 HROB SF3B4
WDR4 KMT5C RRS1 ADRM1 SMG5 HGS RTKN EMC8 ABTB2 SCAMP4 GDF9 KRT18 CDCA3 PTGES2 DUS1L NMT1 MUS81 PDF SLC16A13 ABCB8 CLASRP LRRC45 DYNC2I2 ZNF784 POC1A
ZMYND19 COASY NCAPG2 C8orf33 TMEM259 LSM14B RAB35 IQGAP3 CKS1B TSEN34 TAF6L NPLOC4 IPO4 LONP1 PRCC CDCA8 GAPDH REPIN1 SYMPK PRMT1 UNKL SGTA SPATA2 FBXO41 INCENP
ZC3H18 MRPL45 UTP14A DDX27 STK11IP SLC33A2 SPDYE17 NSUN2 DBNDD1 PES1 DHRS11 CLPTM1 PPAN-P2RY11 PPP1R3E PPP1R16A THOP1 NLE1 NKX6-1 TK1 KLC2 TMEM79 AHCY UFSP1 MAP3K14 POLRMT
ADAMTSL5 ECI1 PELI3 TNNT1 DNAJC11 C1orf122 MYBL2 GEMIN4 MLF2 ADRA2C ARFGAP1 TCOF1 DCAF15 RP11-22B23.1 ISYNA1 AC141586.5 HNRNPUL2-BSCL2 ZNF598 HDGF MCIDAS RECQL4 RRP9 L3HYPDH GATA4 MED25
RRP12 PCGF2 AURKB SMYD5 RFC5 SSH3 NOL3 UBE2T DECR2 TIMM44 CHTF18 RCCD1 SMARCD1 SPINDOC GBX2 PHB2 NOC2L LRPPRC ETV4 SART1 TGFBR3L CCDC106 TROAP PPAN EPOP
CDC20 POLR1A FASTK AMOTL2 ADISSP BCAN SLC2A4RG FBL RGS9BP WNT7B RAVER1 H2AX ALKBH2 CTXN1 CDC6 CANT1 PPP6R1 PRRC2A ARMC5 ZFPM1 UCK2 ZFTRAF1 GJD3 MTX1 GPR39
GIPC1 ZNF384 DOHH SLC1A5 MAP3K10 TICRR DDX11 C8orf82 FZD2 RANGAP1 TPRN DHX33 TBL3 MESP1 KIF2C CLN6 SRRT SRSF9 FBRSL1 EMD RCC1 DNPH1 SETD1A HSPBP1 TSSK5P

Transcription factor: FIZ1 (FLT3 interacting zinc finger 1)
